Organism: Danio rerio
Source: Gene Ontology annotations
Aspect: molecular function
Evidence codes: IBA biological aspect of ancestor

Genes annotated directly (2):
- mtmr7b (myotubularin related protein 7b): enables, IBA
- mtmr8 (myotubularin related protein 8): enables, IBA

Further genes annotated to more specific terms (7):
mtmr3 mtmr4 mtmr2 mtm1 fig4a mtmr14 synj1

GO term: phosphatidylinositol-3,5-bisphosphate phosphatase activity
Catalysis of the reaction: 1-phosphatidyl-1D-myo-inositol 3,5-bisphosphate + H2O = 1-phosphatidyl-1D-myo-inositol phosphate + phosphate.
Identifier: GO:0106018
Parent terms: is a phosphatidylinositol bisphosphate phosphatase activity
Child terms with annotated genes: phosphatidylinositol-3,5-bisphosphate 5-phosphatase activity (1); phosphatidylinositol-3,5-bisphosphate 3-phosphatase activity (7)
